microRNA set: GRK2
Species: Homo sapiens
Database: miEAA, miRTarBase mature

microRNAs (77):
- hsa-miR-9500
- hsa-miR-548z
- hsa-miR-1233-5p
- hsa-miR-642b-3p
- hsa-miR-181b-5p
- hsa-miR-4711-5p
- hsa-miR-6499-3p
- hsa-miR-4668-5p
- hsa-miR-4262
- hsa-miR-26a-5p
- hsa-miR-548x-3p
- hsa-miR-1297
- hsa-miR-4795-5p
- hsa-miR-335-3p
- hsa-miR-4269
- hsa-miR-6739-5p
- hsa-miR-3912-3p
- hsa-miR-302d-5p
- hsa-miR-575
- hsa-miR-3612
- hsa-miR-6754-5p
- hsa-miR-181d-5p
- hsa-miR-153-5p
- hsa-miR-4441
- hsa-miR-548aj-3p
- hsa-miR-130a-5p
- hsa-miR-26b-5p
- hsa-miR-4639-3p
- hsa-miR-7847-3p
- hsa-miR-4465
- hsa-miR-6715b-5p
- hsa-miR-181a-5p
- hsa-miR-3613-3p
- hsa-miR-4692
- hsa-miR-1827
- hsa-miR-181c-5p
- hsa-miR-642a-3p
- hsa-miR-6778-5p
- hsa-miR-548ac
- hsa-miR-23c
- hsa-miR-593-5p
- hsa-miR-548d-3p
- hsa-miR-548ae-3p
- hsa-miR-769-5p
- hsa-miR-4443
- hsa-miR-4514
- hsa-miR-340-5p
- hsa-miR-548j-3p
- hsa-miR-548ah-3p
- hsa-miR-548c-3p
- hsa-miR-4676-5p
- hsa-miR-548am-3p
- hsa-miR-4270
- hsa-miR-6794-3p
- hsa-miR-194-3p
- hsa-miR-5190
- hsa-miR-767-5p
- hsa-miR-6733-3p
- hsa-miR-6733-5p
- hsa-miR-548aq-3p
- hsa-miR-127-3p
- hsa-miR-3153
- hsa-miR-4668-3p
- hsa-miR-4742-5p
- hsa-miR-23b-3p
- hsa-miR-211-3p
- hsa-miR-4690-3p
- hsa-miR-3163
- hsa-miR-23a-3p
- hsa-miR-548bb-3p
- hsa-miR-500b-3p
- hsa-miR-302b-5p
- hsa-miR-650
- hsa-miR-5685
- hsa-miR-6776-5p
- hsa-miR-338-3p
- hsa-miR-548h-3p
